ZNF37A (zinc finger protein 37A)
Homo sapiens, ChEA3 tissue library, upper GI

Content: genes co-expressed with the factor in samples of this tissue

Co-expressed genes (300):
SZT2, INTU, FAM228B, FCRL5, MIPOL1, FBXO15, KIAA1328, NOPCHAP1, CCDC144A, CLN5, RPAP2, KYNU, ADAMTSL3, ADAM32, FSIP2, FRK, TMEM45A, CFAP69, TMEM212, WDPCP, CYP46A1, TBC1D8B, CFAP54, IGHVII-30-43, TTC7B,
CCDC122, C2CD3, GNRHR2, TFPI, PARP15, ZNF471, SRD5A1, FAM241A, KLRD1, ZC3H11D, MAB21L3, SPTLC3, NEDD4, HLA-DQA1, CCDC169, BLOC1S6, KPNA5, REL, DDHD1, SPATA6L, SHISA9, ASB3, OPHN1, ATP9B, PCDHA4,
SOD2, GPR137C, CFLAR, RP11-749H20.3, USP33, LCLAT1, ASTN2, ABCC9, L2HGDH, ZNF37BP, CYSLTR1, ZSCAN30, MTRFR, NFX1, GRAMD4P3, SYTL2, TRAPPC3L, SFT2D2, CCDC144BP, MCF2L2, KCNV1, FAM111B, XAF1, CHST12, TCAF2,
SULT1B1, PUS7L, SAG, RP11-536C10.3, MMS22L, HELB, XRCC2, HTN1, SCLY, CACNA1A, HNRNPA1P54, PEAK1, SLC35E3, ERVW-1, AC009299.4, LINC02898, ZNF280D, SLC9A4, FAM221A, CT45A8, AP002962.1, ZNF121, ATXN3, SCD5, ORAI2,
REXO1L1P, SPP2, POTEC, SSH1, TPRXL, BTBD1, FTO, RP3-428A13.1, NXPE3, ZNF480, PSG6, TRIM69, CLN3, ACSM2A, TPH2, ORC4, FBXL18, SRGAP2B, NXNL2, RP11-580J4.1, RPS4XP5, LPIN1, RILPL1, ZNF493, AC005255.6,
ALPK1, ZAN, MORC4, GOLGA8G, AL136097.1, CCL5, KCNJ15, SCAND2P, OR5AK3P, ACOT11, SMAD2, CCND3P2, GBP4, RPL7P35, CFAP251, CYP3A5, ZBTB8B, ORC6, ZNF445, CSN2, MOSPD2, RP11-91J3.1, AC131056.6, TRIM72, KARS1P3,
PLEKHA5, KCNE4, RP11-570J4.2, ARMC10, C4orf36, CTD-2062F14.2, COL8A1, CCDC125, RCC2P3, NPM1P40, MRPS23, TOGARAM2, CT476828.21, CT476828.5, OR13C5, RP11-347C12.12, ABCA9, NAV3, RP11-192C21.3, AC109486.1, RPS6KA5, MRPL42, KRT18P35, CTD-2267D19.7, TRIM73,
ZNF774, ADAMTS4, GJA8, RBM22P6, MTO1, GYG2P1, ABRAXAS1, TMC2, GOLGA8EP, ZNF562, RP11-769N22.2, LRRC69, TFDP2, C5AR2, AC073333.1, CDKL5, MYO15A, PGBD4, RP11-274M17.1, ARHGAP28, DPPA4, SPINK9, ZNF557, RP11-312A15.1, MTCO3P20,
SLC35F4, RP11-126M14.1, FYB2, HSPA4, AL023875.1, VSTM1, EFCAB8, MPV17L, ADH4, RNFT1P3, SAGE1, OR8K2P, RPL5P20, PHB1P8, MTHFD2P1, RP11-96J15.1, DNAJC10, GDPGP1, RP11-483E23.9, C15orf40, OR5A1, GABRA6, ATP10B, SP100, RP11-111M22.2,
MX2, LILRB4, RP11-325O24.5, RP11-286N22.8, ZKSCAN3, CYP4F9P, ADGRE2, GPALPP1, KIR3DX1, PRAMENP, BCDIN3D, PTGIR, CCDC90B, TCTN1, RP11-574M7.1, ZNHIT1, HNRNPA1P40, SLC9D1, TNFRSF9, FBXO48, TOPAZ1, KLHL34, SCIN, PABPC1P2, TMEM91,
HINFP, ACBD7, KCNJ3, CYB5R5, TSLIG3C, SDC3, CUL4AP1, RP11-124L9.2, KLLN, RP11-363E6.1, AC008914.1, ZNF556, OR4K1, FER, SNRPBP1, TOR1AIP2, PDE4DIP, PDGFA, ZNG1C, POTEM, GUCA1C, ZSWIM1, EIF4E, OR4N2, AC008810.1,
AL135745.1, AP1M1, ALG14, YIPF4, ZNF506, TAAR5, OR4A49P, ZNF224, ZNF397, BEND7P1, TMTC3, APOBEC3D, LPAL2, PRRG3, ZBTB8A, MTND3P4, WTIP, RP11-290O12.1, MARK2P9, CTD-2045M21.1, CTD-2139B15.1, RP11-113I24.1, AC004813.1, SLFN12L, SLCO6A1
